integrin alphaX-beta2 complex
Sus scrofa, Gene Ontology annotations

An integrin complex that comprises one alphaX subunit and one beta2 subunit.

Identifier: GO:0034689
Synonyms: alphaX-beta2 integrin complex
Parent terms: is a integrin complex
Aspect: cellular component
Evidence codes: IEA electronic annotation

Genes annotated directly (1):
- ITGB2 (integrin subunit beta 2): part of, IEA
